TBR1 (T-box brain transcription factor 1)
Homo sapiens, ChEA3 tissue library, other lower GI

Content: genes co-expressed with the factor in samples of this tissue

Co-expressed genes (300):
ARL5AP3, CYCSP34, CTC-471J1.10, SRSF11, RP1-223H12.5, RP11-255H23.5, RP11-478C6.6, BMS1P16, FGF8, LRRC39, SMIM17, PDC, AC087350.1, DCD, SCML2P2, RP11-258C19.4, RAD23B, RP11-1365D11.1, RP11-299J3.6, RP11-585F1.6, CNBD1, RP1-7G5.5, RP11-562I5.2, VPS26A, CTD-2124B8.2,
OSTCP1, GTF2A1, RP11-242D8.2, RP11-397J20.1, CTD-2062F14.2, HNRNPH1, HTR1F, CTD-2623N2.3, VN1R42P, RP11-458F8.1, RP13-210D15.8, SPATA2P1, RP11-611L7.2, RP3-418A9.3, SNRPGP14, BNIP3P17, GOLGA8CP, MT-ATP8, MTND4LP14, ZNF726, NME8, OR10AE1P, RP3-408N23.4, NOXRED1, DSG4,
SNX16, RP11-724O16.1, TMEM263, AC008914.1, CTD-2299I21.1, SEPTIN14, DPY19L2P4, RP11-517P14.7, ZNF849P, CTD-2561J22.2, RP11-38C17.1, UBE2FP3, CATSPERE, SUMO2P19, RP11-326C3.16, RP13-15M17.1, CACNG2, TRIM60P18, NXT2, RP11-390G14.1, RP5-966M1.7, RP11-562I5.1, ACTR2, MICU2, MSTN,
RP11-814E24.3, DSCC1, AC069282.6, RP3-468K18.6, FOXD4L5, VN1R81P, RANP4, CTD-2542C24.14, SPCS3, MTATP6P26, KARS1P3, MTND4LP13, RP11-346E8.1, RP11-574M7.1, COX6CP1, RP11-110I1.5, RP11-349G13.3, PCNP, RP5-966M1.5, RP1-206D15.5, RUMY4, YAP1, RP11-686D22.3, CD200R1, VN1R83P,
PSMD12, BBS10, RWDD4, ZNF878, UBE2K, TRIM60P17, AC139103.1, C18orf54, RAB5A, RPL31P52, RP11-478C6.5, RP11-548K12.1, ZBTB6, MTPN, FAM199X, RBM11, UBE2D1, ARF6, RP11-804F13.2, FCF1P2, EIF1AX, CTA-246H3.11, UBE2E1, ZNF833P, AC004383.3,
RP11-678L1.1, RP11-410L14.1, SERP1, IMPG1, DCAF12L1, MTND5P28, RSL24D1P11, MTCO1P19, TAF5, AC005776.1, TMX3, COPS2, CTC-360J11.4, SLC10A5, POLR2KP1, AC073415.2, RPS3AP53, RP11-401N16.2, GOLT1B, BNIP3P39, CAPN14, MTCO2P16, HNRNPA3P12, RRH, IGIP,
NHS, DNAJC25-GNG10, AACSP1, MTCO3P43, RP11-573M3.3, RUMY2, ERLEC1P1, SLC22A16, GOLGA8J, AC026369.1, MZT1, BNIP3P20, AGGF1P2, C2orf66, LRRC70, GMFB, HESX1, TLCD4-RWDD3, AP1S2, RP11-210N13.1, RP3-382I10.7, TRMT1L, HNRNPA2B1, ZNF732, FAM76B,
ETAA1, NPIPB9, C5orf24, RP11-728K20.1, RP11-266L9.3, AL138706.1, NDFIP1, CASP12, CTD-2542C24.3, DEFB122, DNAJC25, SET, PJVK, CYYR1, OCLM, AADACL3, CBX3P2, RP11-447H19.3, YWHAZP4, DUS4L, GPR85, PRPS1P2, ZNF326, RP11-454L9.2, RUMY3,
ZNF670, MAGOH2P, AC015922.7, TSLIG3B, PAX6, PURB, SPATA31H1, SLC25A40, AC013439.4, SLC25A36, MYBL1, TTC32, CCNJ, SCOC, C2orf69, TMEM170B, ARL13A, QKI, ZNF449, DCAF17, ZNF117, BMI1, MATN3, CDC42, RIMOC1,
GXYLT1, CUL5, RP11-606M12.1, EMC2, AC008746.5, LYSMD3, AKR1B10P2, RAB18, STAM2, RP4-800G7.3, SOCS5P4, TRUB1, ZNF770, SLC68A2P, CBFB, BCAS2, RNFT1, RMI1, RP11-278J20.2, ALG6, ZRANB2, PAIP1P1, RP11-30L15.4, PPP1R3D, DENR,
UHMK1, MTND6P21, CALM2P2, RPE, TAS2R10, DNAAF2, EIF4EP1, ARL15, RP11-603J24.9, FBXL21P, DCK, RP11-526D8.11, FMR1, AC079753.4, ZNF729, NDUFA5, UBA5, RP11-155G14.5, RP11-488L18.4, HAT1, SGPP1, ZNF887P, ADRB1, SPATA9, RRM2B,
GNL2P1, STXBP3, IKZF5, RP11-598P20.3, USP1, IFT80, TMEM123, TRA2A, VN1R87P, SMIM13, CH17-260O16.1, UFM1, ZNF572, ELOVL4, PTGES3P2, ZBTB33, TDRD6, IPO7, FGFR1OP2, BORA, MSANTD3-TMEFF1, BNIP3P16, FBXO11, TRAPPC6B, GLMN
